SNU1105 CENTRAL NERVOUS SYSTEM TenPx31
Homo sapiens, Enrichr library CCLE Proteomics 2020

Set type: proteins with high abundance in a cell line or tissue by mass spectrometry
Resource: https://portals.broadinstitute.org/ccle

Genes (343):
ABHD2, ABL1, ACKR3, ACTA2, ACTB, ACTN1, ADAM12, ADAMTSL1, ADCY7, ADD2, AGPAT4, ALG6, ALG9, ALPK2, AMBP, ANGPTL2, ANKFY1, ANKRD30A, ANO10, ARFRP1, ARLN, ARMCX2, ARX, ASPM, ATL1,
AZU1, B3GAT3, B4GALT2, BACE2, BET1, BNIP3, BNIP3L, BOK, BRI3, BTN2A1, C4A, CA9, CACNB3, CADPS, CALD1, CALU, CCDC57, CCDC80, CD4, CD99L2, CDH11, CDH13, CDK5RAP3, CEP72, CERCAM,
CFAP100, CFAP45, CGNL1, CHI3L1, CHSY3, CLN5, CLN8, CNEP1R1, CNN1, CNRIP1, CNTNAP3, COL11A1, COL14A1, COL1A1, COL1A2, COL2A1, COL3A1, COL4A5, COL5A1, COL6A1, COL6A2, COL6A3, COL6A6, COLGALT1, COLGALT2,
CRELD1, CRTAP, CRYAB, CSRP2, CTSA, CYBC1, CYP20A1, DBN1, DBX1, DCBLD1, DIXDC1, DPY19L4, DZIP3, ELOVL4, ENAH, ENDOD1, ENG, EYA1, F2R, FAM167A, FAM20C, FAT3, FBLN1, FBXO17, FGFRL1,
FKBP10, FKBP7, FKBP9, FN1, FTH1, FUCA1, FUCA2, FUOM, FUT1, FZD7, GALC, GALNS, GALNT13, GALNT5, GAP43, GBA1, GBP5, GCNT1, GGT7, GINM1, GLB1, GNAI2, GPAA1, GPC4, GTSF1,
HBS1L, HGSNAT, HIF1A, HIP1, HIVEP2, HK3, HMCN1, HMOX1, HPX, HRH1, HSPB6, HSPG2, HTRA1, IGF2, IGF2R, IGFBP2, IGFBP5, IKBKE, IL13RA2, ITGA11, JAM2, KCNJ15, KIAA0319, KIF1A, KIF26B,
L1CAM, L3MBTL2, LEPROTL1, LMBRD1, LMTK2, LNP, LOX, LOXL2, LOXL3, LRIG1, LRP1, LRRC15, LTBP1, LUM, MANBA, MAP1LC3A, MARVELD1, MAST2, MCAM, MFSD1, MIB2, MICAL2, MINDY4, MOXD1, MRAS,
MSANTD3, MXRA5, MXRA7, MYADM, MYLK, NACAD, NAGLU, NDST2, NEFH, NEFL, NFASC, NGFR, NPR1, NPR2, NPTX1, NPTXR, NRP2, NTM, NTNG1, OSBPL5, OSTC, P2RX4, P2RY2, P3H1, P3H3,
P3H4, P4HA1, P4HA2, P4HTM, PAM, PANX2, PBX3, PBXIP1, PCBP4, PCDHB8, PCDHGB1, PCYOX1, PDGFRB, PDLIM7, PGAP1, PHYHIPL, PIEZO2, PIK3C2B, PLA2G15, PLBD2, PLEKHA8, PLEKHO1, PLOD1, PLOD3, PLXNA3,
PLXNB3, PLXND1, PNPLA8, POMT1, PON2, POSTN, POTEF, PPIC, PPP2R2D, PRAF2, PRICKLE2, PRKACG, PRKCA, PRMT2, PRUNE2, PTGDS, RANBP17, RAPGEF3, RCN3, RER1, RETN, RETREG2, RFT1, RHOBTB3, RNASE2,
RNF11, RNF185, RNF24, ROS1, RPS4Y1, RTL6, SAA1, SBSPON, SCARA3, SEC61B, SEL1L3, SELENOS, SEPTIN5, SERAC1, SERPINC1, SERPINF1, SGCD, SH3BGR, SHC3, SHOX2, SIDT2, SIGLEC5, SIPA1L2, SLC12A9, SLC16A4,
SLC19A1, SLC27A1, SLC2A6, SLC35E1, SLC38A12, SLC39A14, SLC41A3, SLC9A3, SLC9A7, SMG6, SNAP91, SNTA1, SNX13, SNX14, SPPL2B, SRPX, SRPX2, STC1, STX12, SULF1, SULT1C4, SUSD6, SYNE1, SYNM, SYNPO2,
TBX2, TCTN3, TENM2, TENM3, TFPI2, TGFBI, THBS4, TIMP1, TLCD3A, TLR7, TM2D3, TMEM120A, TMEM242, TMEM259, TMEM67, TNC, TNS1, TPM4, TRIM4, TSLIG3A, TUB, TUBA3C, TXNIP, UBBP4, UFL1,
UGGT2, UST, VAMP2, VASN, VEPH1, VKORC1, VKORC1L1, VLDLR, VPS13B, VTI1A, VWA1, WDFY4, WNT5A, YIPF5, ZDHHC18, ZNF337, ZNF812P, ZNF84
